# Aortopulmonary window

Organism: Homo sapiens
Source: Enrichr library Rare Diseases AutoRIF ARCHS4 Predictions
Set type: genes associated with a disease
Resource: https://amp.pharm.mssm.edu/geneshot/

Genes (200):
ACTN4, SLC39A14, MGAT1, PRKACA, GAS6, FGB, GANAB, DAPK3, SH3PXD2A, SUPT6H, ACOX2, FURIN, RAB11FIP5, GAA, SQSTM1, C8B, C6, LAMB2, ZDHHC5, NOMO1, KDM5C, CTNNA1, SEPTIN9, MOGS, ATRN,
NECTIN2, ANAPC2, GRINA, SH3BP5L, SLC22A1, EFEMP2, ZBTB47, KIAA2013, PLG, MAP4, CYP2C9, PPARD, GNB2, PPP1R12C, PVR, P4HB, REXO1, CFHR5, ITIH1, TNS3, WDR1, SORBS3, RAB5C, MINK1, LAMC1,
EPHX1, CFHR2, CLUH, NACC2, AP3D1, COL18A1, CLPTM1, MTND4P20, AKT1, KIF1C, INTS1, APH1A, INPPL1, ACSM5, SZRD1, PLXNB2, NIBAN2, SLC39A7, CAPNS1, H6PD, C4BPA, ZC3H7B, RRBP1, GALNT2, SLC2A2,
HSD17B6, TSPAN9, C4A, ACTN1, TFE3, TAOK2, SERPINC1, SBF1, CYP2C8, OGDH, BOK, DVL1, BAG6, ITIH4, CPB2, DPYS, CENPB, SLC12A4, MYO1C, CYP2E1, PHRF1, CD81, APOA5, SEC61A1, LRRC59,
TIMP2, TMBIM1, TLN1, CDC42BPB, SYDE1, TMEM63B, PPP6R2, GLUD1, AGPAT3, SENP3, HAO1, SLC27A4, ANO6, LRP10, MAPKAPK2, USP5, CERS2, SKI, LRP1, NUCB1, POR, SDF4, MAT1A, HDLBP, AOX1,
EXT1, RAB35, LAMP1, EIF4G1, PLEKHM2, ANGPTL3, ITGB5, GBF1, ABL1, NAGLU, C8A, SCAF1, FGA, NFE2L1, SLC4A2, CD151, FAM168B, ERF, SNX33, SURF4, PTPA, PXDC1, UPF1, ARHGAP35, CHPF,
INF2, PC, LMNA, MPRIP, ADH1A, PIP5K1C, NDST1, MYH9, MBL2, UGT1A4, VTN, SHB, SPSB1, CTIF, ATP2A2, STEAP3, PLOD1, CDC42EP1, CHPF2, HPX, ACO1, SMG5, SCYL1, F9, AKT1S1,
PCYT2, HPR, TMEM184B, NACC1, CARM1, PNPLA6, APLP2, LASP1, ARHGEF11, NELFB, AFM, RP5-966M1.6, ANKRD52, FGFRL1, SLCO1B1, NOP9, ORM2, TBC1D9B, MFN2, C1R, MGAT4B, FLII, BCAR1, ALDH4A1, ATXN7L3
